Organism: Homo sapiens
Source: MSigDB 2026.2.Hs, GO biological process

Members (8):
- DRD1 (dopamine receptor D1)
- DRD2 (dopamine receptor D2)
- DRD3 (dopamine receptor D3)
- DRD4 (dopamine receptor D4)
- GDNF (glial cell derived neurotrophic factor)
- RAB3B (RAB3B, member RAS oncogene family)
- SNCA (synuclein alpha)
- TOR1A (torsin family 1 member A)

Gene set: GOBP_REGULATION_OF_DOPAMINE_UPTAKE_INVOLVED_IN_SYNAPTIC_TRANSMISSION
regulation of dopamine uptake involved in synaptic transmission
Exact source: GO:0051584
